Organism: Xenopus laevis
Source: Gene Ontology annotations
Aspect: biological process
Evidence codes: IMP mutant phenotype; ISS sequence or structural similarity

Genes annotated directly (2):
- sox9.L (SRY-box 9 L homeolog): acts upstream of or within, ISS
- sox9.S (SRY-box 9 S homeolog): acts upstream of or within, IMP PMID:15084460; IMP PMID:16256735

GO term: otic placode formation
The initial developmental process that will lead to the formation of the vertebrate inner ear. The otic placode forms as a thickening of the head ectoderm adjacent to the developing hindbrain.
Identifier: GO:0043049
Parent terms: is a ectodermal placode formation; part of otic vesicle formation
